# glial cell-derived neurotrophic factor receptor binding

Organism: Macaca mulatta
Source: Gene Ontology annotations
Aspect: molecular function
Evidence codes: IEA electronic annotation

A growth factor that binds selectively and non-covalently to glial cell-derived neurotrophic factor receptors.

Genes annotated directly: enables, IEA (4):
- ARTN (artemin)
- GDNF (glial cell derived neurotrophic factor)
- NRTN (neurturin)
- PSPN (persephin)

Identifier: GO:0030116
Parent terms: is a growth factor receptor binding
